Organism: Xenopus tropicalis
Source: Alliance of Genome Resources disease annotations
Evidence codes: IEA electronic annotation

Associated genes (1):
- hsd11b1 (hydroxysteroid (11-beta) dehydrogenase 1): implicated via orthology, IEA based on HSD11B1 (Hsa), Hsd11b1 (Mmu)

Disease: cortisone reductase deficiency 2
A cortisone reductase deficiency that is characterized by a failure to regenerate cortisol via the enzyme 11-beta-hydroxysteroid dehydrogenase, resulting in ACTH-mediated adrenal hyperandrogenism, and has material basis in autosomal dominant inheritance of heterozygous mutation in the 11-beta-hydroxysteroid dehydrogenase type I (HSD11B1) gene on chromosome 1q32.
Identifier: DOID:0090140
Synonyms: CORTRD2; HSD11B1-RELATED CONDITION
Parent terms: is a autosomal dominant disease; is a cortisone reductase deficiency
